# single thymine insertion binding

Organism: Homo sapiens
Source: Gene Ontology annotations
Aspect: molecular function
Evidence codes: IDA direct assay

Binding to a double-stranded DNA region containing a single thymine insertion or a deletion that results in an unpaired thymine.

Genes annotated directly (2):
- MSH2 (mutS homolog 2): contributes to, IDA PMID:8942985
- MSH6 (mutS homolog 6): contributes to, IDA PMID:8942985

Identifier: GO:0032143
Parent terms: is a single base insertion or deletion binding
